Organism: Homo sapiens
Source: ChEA3 tissue library, innate immunity
Content: genes co-expressed with the factor in samples of this tissue

Co-expressed genes (299):
ATXN2, SSC5D, BRD4, KCTD13, TFAP2A, MTND6P4, SRCAP, RPGR, IRS2, FRY, GATAD2B, EP400, CNTNAP4, POM121C, FAM193A, ATN1, ZNF804A, BCORL1, NUMBL, CNOT3, TRIM33, CFAP58, CREBBP, RGPD2, WIPF2,
PHF21A, NPIPB3, ANKRD13B, SPDYE16, HNRNPA1P68, FOXO6, RBM33, HIVEP3, POM121, MTND6P9, FOSL1P1, HIPK2, YBX1P8, SRRM1, RP11-274B21.2, KMT2D, OTUD7B, CMTM1, CIC, PRRC2C, SYNGAP1, FAM157A, ZNF213, KLF3P1, SPEN,
SETD5, PTMAP1, RP11-1070B7.1, MTATP6P1, ERF, ARAP3, KMT2E, OR7E94P, ARID1A, CELF1, ZFHX2, STXBP1, CCNK, MARK3, OR2D3, RP11-206L10.2, AC139712.2, PHF12, EP300, IGF2BP1, MT-ND4, FCF1P7, SIK3, NFAT5, SETD1A,
PRDM10, NBEAL1, NPIPB5, DUXAP9, MGRN1, TRBVB, ACVR1B, TCERG1, TRIB1, RP11-677N16.1, PRR12, KMT2B, KDM6B, TIAL1, STRN4, SPRY4, MTND2P28, RP11-231C14.4, OR10A5, GPT2, HMGXB4, ZNF229, KAT6B, OLIG2, ADAM17,
EPB41L4A, ITGA6, PRAF2, ATXN2L, MBD6, BPNT2, BCOR, SLC7A1, UBXN7, GSK3A, CHD7, MAPK1IP1L, LMLN, LARP4P, TRIM24, RFX7, CIZ1, NF1, DLGAP4, DVL3, TRIOBP, KMT2A, GPATCH8, RP11-259G18.2, POGZ,
MED12, SEC63, BRD1, YIPF6, MT-ND6, MPZ, ANKRD11, AC009065.1, SLC12A6, ZC3H13, ZRANB1, SECISBP2L, LENG8, ADNP2, CKMT1B, UBE2V1, TNRC6A, BRD10, NCOA6, TSC22D2, SSBP3, KDM5B, RAPH1, CHERP, RNF214,
RP11-384K6.6, OR9N1P, GOLGA4, TUBB4BP2, ZNF445, SPDYE6, USF3, SCAF8, RP11-925D8.3, AL365181.1, MT-ND5, MTCYBP23, RSF1, OR2AG1, CTC-471F3.5, HUWE1, SIN3A, GTF2IP20, ITGA7, HNRNPH1P1, ATP1B1P1, RERE, BPTF, KIF21B, HSPA13,
YJEFN3, RP11-410L14.1, MINDY2, UBAP2, SFSWAP, ABC13-47488600E17.1, DOCK5, ASS1, HHLA2, SPCS2P3, MRTFB, RAPGEFL1, PIK3C3, SPDYE5, HCFC1, NPIPB11, STX1B, PRRG1, GTF2IP12, R3HDM2, SEMA3F, EIF5, LRRC37B, UBN2, LRTM2,
PTBP2, SLC25A36, POLR2J3, ADGB, AHDC1, ZNF621, MEOX2, SAMD8, SYP, TNRC6C, CDKN2A, BOD1L1, DPY19L3, TERF2IP, NUDT4, DOT1L, TNIK, DUSP16, TAB3, RP11-619A10.1, RP11-123K3.4, GS1-184P14.2, ZNF519P1, LONRF2, PCDH1,
POU2F1, RP11-137L10.5, RBM26, ATP9A, BRWD3, ARHGAP32, CDC42EP3, LMO4, RNF225, ZNF609, DYRK1A, ST6GALNAC4P1, CFAP44, MTND5P23, CNOT4, PCDHA4, DHX36, KANSL1, DDA1, SERTAD4BP, LATS1, GDF11, SRSF4, CICP16, RP11-395L14.13,
RP3-378P9.2, NR2F2, FOXP4, TET3, KSR1, C22orf42, TTLL3, TNFSF14, YLPM1, ENC1, IRS1, CTD-2369P2.12, CRAMP1, S1PR3, RP11-182E14.1, KLF7, MAML2, MTND1P6, ZBTB12, RP11-1007J8.1, PRAME, CSH1, NKAPD1, TM2D1, RNMT,
LRRC37BP1, RP11-622J9.1, CTD-2105E13.6, ERLEC1, NMS, ITGB8, RP11-328P23.2, CSRNP2, ZBTB7A, VSTM2L, KPNA4, GDI1, MT-ND4L, ERG, DDX39B, USP42, LOXHD1, SYN1, RP11-486B10.4, RP11-403D15.1, HNRNPUL1, EIF4G3, ZKSCAN1, ISX

Transcription factor: TCF7L2 (transcription factor 7 like 2)
